Gene list: MP_RIGHT_AORTIC_ARCH
Species: Mus musculus
Database: MSigDB 2026.2.Mm, Mammalian Phenotype Ontology
Description: the aortic arch lies to the right of the trachea and esophagus; results from persistence of the entire right dorsal arch and involution of a segment of the left arch
Exact source: MP:0004158

Members (58):
Atmin, Dnaaf3, Cxcr4, Lrp2, Pdgfrb, Lama5, Pigv, Jun, Setd5, Psme4, Megf8, Chtop, Daw1, Zic2, Ltbp1, Gbx2, Nprl3, Amn, Mgrn1, Prdm1, Mrtfb, Tbc1d32, Aldh1a2, Lefty1, Cfc1,
Cfap45, Invs, Cplane1, Nrp1, Ndst1, Hoxa1, Mks1, Fuz, Vangl2, Tulp4, Chrd, Ap2b1, 4933434E20Rik, Vegfa, Dhx35, Rere, Dnah5, Rpgrip1l, Foxh1, Morc2a, Odad2, Frem2, Cited2, Ift140, Pcsk5,
Pitx2, Zic3, Plxnd1, Tbx1, Prrc2b, Dnaaf11, Ermp1, Dnah11
